Organism: Caenorhabditis elegans
Source: Gene Ontology annotations
Aspect: cellular component
Evidence codes: IBA biological aspect of ancestor; IEA electronic annotation

Genes annotated directly (1):
- vacl-14 (Protein VAC14 homolog): part of, IEA; IBA

GO term: PAS complex
A phosphatidylinositol kinase complex that contains a phosphatidylinositol-3-phosphate 5-kinase subunit (Fab1p in yeast; PIKFYVE in mammals), a kinase activator, and a phosphatase, and may also contain additional proteins; it is involved in regulating the synthesis and turnover of phosphatidylinositol 3,5-bisphosphate. In mammals the complex is composed of PIKFYVE, FIG4 and VAC14. In yeast it is composed of Atg18p, Fig4p, Fab1p, Vac14p and Vac7p.
Identifier: GO:0070772
Parent terms: is a transferase complex, transferring phosphorus-containing groups; is a membrane protein complex; part of vacuolar membrane
